Organism: Xenopus laevis
Source: Gene Ontology annotations
Aspect: biological process
Evidence codes: ISS sequence or structural similarity

Genes annotated directly (1):
- lhx1.L (LIM homeobox 1 L homeolog): acts upstream of or within, ISS

GO term: positive regulation of anterior head development
Any process that activates or increases the frequency, rate or extent of anterior head development.
Identifier: GO:2000744
Parent terms: is a positive regulation of developmental process; is a regulation of anterior head development
Regulates: positively regulates anterior head development
